Gene set: cupped ear
Species: Homo sapiens
Database: Harmonizome dataset HPO Gene-Disease Associations
Description: Laterally protruding ear that lacks antihelical folding (including absence of inferior and superior crura). (Human Phenotype Ontology, HP_0000378)
Link: http://compbio.charite.de/hpoweb/showterm?id=HP:0000378
Set type: phenotype
Association: gene-phenotype associations by mapping disease genes to disease phenotypes
Measurement: association by data aggregation

Genes (24):
- IGBP1 (immunoglobulin binding protein 1)
- PQBP1 (polyglutamine binding protein 1)
- RIPK4 (receptor interacting serine/threonine kinase 4)
- FGF10 (fibroblast growth factor 10)
- DDX11 (DEAD/H-box helicase 11)
- KCTD1 (potassium channel tetramerization domain containing 1)
- GNAI3 (G protein subunit alpha i3)
- GRIP1 (glutamate receptor interacting protein 1)
- FOXL2 (forkhead box L2)
- CHD7 (chromodomain helicase DNA binding protein 7)
- FGFR3 (fibroblast growth factor receptor 3)
- BRWD3 (bromodomain and WD repeat domain containing 3)
- FGFR2 (fibroblast growth factor receptor 2)
- KDM6A (lysine demethylase 6A)
- DHODH (dihydroorotate dehydrogenase (quinone))
- DHCR24 (24-dehydrocholesterol reductase)
- MBD5 (methyl-CpG binding domain protein 5)
- SEMA3E (semaphorin 3E)
- ECE1 (endothelin converting enzyme 1)
- ZEB2 (zinc finger E-box binding homeobox 2)
- EYA1 (EYA transcriptional coactivator and phosphatase 1)
- FREM2 (FRAS1 related extracellular matrix 2)
- FRAS1 (Fraser extracellular matrix complex subunit 1)
- TCF4 (transcription factor 4)
